Organism: Homo sapiens
Source: miEAA, GO Annotations indirect mature

microRNAs (128):
hsa-miR-885-5p, hsa-miR-5010-3p, hsa-miR-580-5p, hsa-miR-140-3p, hsa-miR-363-3p, hsa-miR-215-5p, hsa-miR-21-5p, hsa-miR-6771-5p, hsa-miR-2113, hsa-miR-3680-3p, hsa-miR-26a-1-3p, hsa-miR-4284, hsa-miR-4478, hsa-miR-4480, hsa-miR-197-3p, hsa-miR-376b-3p, hsa-miR-629-5p, hsa-miR-6871-3p, hsa-miR-192-5p, hsa-miR-1272, hsa-miR-29c-3p, hsa-miR-590-3p, hsa-miR-6797-3p, hsa-miR-382-5p, hsa-miR-29b-3p,
hsa-miR-30c-5p, hsa-miR-155-5p, hsa-miR-128-3p, hsa-miR-940, hsa-miR-4697-3p, hsa-miR-6735-3p, hsa-miR-4793-5p, hsa-miR-224-5p, hsa-miR-4656, hsa-miR-562, hsa-miR-329-5p, hsa-miR-29a-3p, hsa-miR-624-3p, hsa-miR-655-5p, hsa-miR-34a-5p, hsa-miR-665, hsa-miR-3611, hsa-miR-106a-5p, hsa-miR-943, hsa-miR-4770, hsa-miR-5196-3p, hsa-miR-374a-5p, hsa-miR-19b-2-5p, hsa-miR-6884-5p, hsa-miR-651-3p,
hsa-miR-6746-5p, hsa-miR-664a-5p, hsa-miR-193b-3p, hsa-miR-346, hsa-miR-4735-5p, hsa-miR-1228-3p, hsa-miR-98-5p, hsa-miR-6124, hsa-miR-133a-3p, hsa-miR-221-3p, hsa-miR-19b-1-5p, hsa-miR-5000-5p, hsa-miR-362-5p, hsa-miR-548n, hsa-let-7b-3p, hsa-miR-3929, hsa-miR-7855-5p, hsa-let-7c-5p, hsa-miR-5682, hsa-let-7g-5p, hsa-miR-421, hsa-miR-1827, hsa-miR-8077, hsa-miR-4704-3p, hsa-miR-106b-5p,
hsa-miR-377-5p, hsa-miR-5688, hsa-miR-146a-5p, hsa-miR-7-5p, hsa-miR-143-3p, hsa-miR-30d-5p, hsa-miR-6086, hsa-miR-5011-3p, hsa-miR-500b-5p, hsa-miR-26a-5p, hsa-miR-1909-5p, hsa-miR-7160-5p, hsa-miR-888-5p, hsa-miR-582-5p, hsa-miR-597-5p, hsa-miR-6088, hsa-miR-744-3p, hsa-miR-4666b, hsa-miR-8057, hsa-miR-122-5p, hsa-miR-375-3p, hsa-miR-6765-3p, hsa-miR-3682-5p, hsa-miR-30a-5p, hsa-miR-4649-3p,
hsa-miR-30e-5p, hsa-miR-132-3p, hsa-miR-4794, hsa-miR-4710, hsa-miR-196a-5p, hsa-miR-592, hsa-miR-376a-3p, hsa-miR-19a-5p, hsa-miR-4775, hsa-miR-296-5p, hsa-miR-4768-3p, hsa-miR-484, hsa-miR-6511b-3p, hsa-miR-767-5p, hsa-miR-485-5p, hsa-miR-30b-5p, hsa-miR-24-3p, hsa-miR-6511a-3p, hsa-miR-4722-5p, hsa-miR-138-5p, hsa-miR-495-3p, hsa-miR-6893-5p, hsa-miR-4709-3p, hsa-miR-6808-5p, hsa-miR-2392,
hsa-miR-26b-5p, hsa-let-7a-5p, hsa-miR-6076

microRNA set: cysteine-type endopeptidase activity involved in apoptotic process (GO:0097153)
